Disease: NAD(P)HX dehydratase deficiency
Species: Homo sapiens
Database: Orphanet rare diseases and associated genes
Description: A rare neurometabolic disease characterized by infantile onset of repeated episodes of developmental regression and neurodegeneration, often triggered by febrile illnesses. Patients present with lethargy, hypotonia, irritability, gait ataxia, loss of speech, movement disorder, seizures, ophthalmoplegia, and hearing loss. Brain imaging shows generalized cerebral atrophy and bilateral basal ganglia abnormalities. Extensive skin lesions, cardiomyopathy, and pancytopenia have been reported in association. The condition is fatal in the first years of life.
Identifier: ORPHA:555402
Parent terms: is a Other metabolic disease; is a Neurometabolic disease; is a Genetic neurodegenerative disease; is a Rare neurodegenerative disease

Associated genes (1):
- NAXD (NAD(P)HX dehydratase): disease-causing germline mutation(s), PMID:30576410
